# peptidyl-serine ADP-deribosylation

Organism: Canis lupus familiaris
Source: Gene Ontology annotations
Aspect: biological process
Evidence codes: IEA electronic annotation

The removal of ADP-ribose from ADP-ribosylserine.

Genes annotated directly (1):
- ADPRS (ADP-ribosylserine hydrolase): involved in, IEA

Identifier: GO:0140290
Parent terms: is a protein de-ADP-ribosylation
